# Ritscher-Schinzel syndrome 1

Organism: Drosophila melanogaster
Source: Alliance of Genome Resources disease annotations
Evidence codes: IEA electronic annotation

A Ritscher-Schinzel syndrome that has material basis in homozygous mutation in the KIAA0196 gene on chromosome 8q24.

Associated genes (1):
- Strump (Strumpellin): implicated via orthology, IEA based on WASHC5 (Hsa)

Identifier: DOID:0060571
Synonyms: RTSC1
Parent terms: is a autosomal recessive disease; is a Ritscher-Schinzel syndrome
